# L-arginine transmembrane transport

Organism: Xenopus tropicalis
Source: Gene Ontology annotations
Aspect: biological process
Evidence codes: ISS sequence or structural similarity

The directed movement of L-arginine across a membrane.

Genes annotated directly (1):
- slc7a6 (solute carrier family 7 (amino acid transporter light chain, y+L system), member 6): acts upstream of or within, ISS

Further genes annotated to more specific terms (3):
slc7a2.2, slc7a1, slc7a2

Identifier: GO:1903826
Parent terms: is a L-alpha-amino acid transmembrane transport; is a basic amino acid transmembrane transport
Child terms with annotated genes: L-arginine import across plasma membrane (3)
